# mitochondrial respiratory chain complex IV assembly

Organism: Xenopus laevis
Source: Gene Ontology annotations
Aspect: biological process
Evidence codes: IEA electronic annotation

The aggregation, arrangement and bonding together of a set of components to form respiratory chain complex IV (also known as cytochrome c oxidase) in the mitochondrial inner membrane.

Genes annotated directly (3):
- coa3.L (cytochrome c oxidase assembly factor 3 L homeolog): acts upstream of or within, IEA
- cox20.L (cytochrome c oxidase assembly factor COX20 L homeolog): acts upstream of or within, IEA
- pet100.L (PET100 homolog L homeolog): acts upstream of or within, IEA

Identifier: GO:0033617
Synonyms: mitochondrial cytochrome c oxidase assembly; mitochondrial cytochrome c oxidase complex assembly
Parent terms: is a respiratory chain complex IV assembly; is a mitochondrial respiratory chain complex assembly
